Organism: Homo sapiens
Source: Harmonizome dataset Pathway Commons Protein-Protein Interactions
Set type: interacting protein
Association: protein-protein associations from low-throughput or high-throughput protein-protein interaction data
Measurement: association by data aggregation

Genes (32):
- BNIP3L (BCL2 interacting protein 3 like)
- PAFAH1B3 (platelet activating factor acetylhydrolase 1b catalytic subunit 3)
- GNS (glucosamine (N-acetyl)-6-sulfatase)
- SERPINB9 (serpin family B member 9)
- G6PD (glucose-6-phosphate dehydrogenase)
- TFG (trafficking from ER to golgi regulator)
- PPP1R8 (protein phosphatase 1 regulatory subunit 8)
- RPS6KA1 (ribosomal protein S6 kinase A1)
- ANXA7 (annexin A7)
- FXR1 (FMR1 autosomal homolog 1)
- CAPN1 (calpain 1)
- CNDP2 (carnosine dipeptidase 2)
- ASS1 (argininosuccinate synthase 1)
- SEPHS1 (selenophosphate synthetase 1)
- MVD (mevalonate diphosphate decarboxylase)
- LSM2 (LSM2 homolog, U6 small nuclear RNA and mRNA degradation associated)
- PEPD (peptidase D)
- GSK3B (glycogen synthase kinase 3 beta)
- GLA (galactosidase alpha)
- CASP7 (caspase 7)
- NANS (N-acetylneuraminate synthase)
- SAT1 (spermidine/spermine N1-acetyltransferase 1)
- MAPK8IP2 (mitogen-activated protein kinase 8 interacting protein 2)
- BTBD2 (BTB domain containing 2)
- BID (BH3 interacting domain death agonist)
- HSPE1 (heat shock protein family E (Hsp10) member 1)
- KLHL20 (kelch like family member 20)
- CSNK2B (casein kinase 2 beta)
- GADD45A (growth arrest and DNA damage inducible alpha)
- STK3 (serine/threonine kinase 3)
- GSR (glutathione-disulfide reductase)
- MAGI1 (membrane associated guanylate kinase, WW and PDZ domain containing 1)

Gene list: GBP2
guanylate binding protein 2, interferon-inducible. This gene belongs to the guanine-binding protein (GBP) family, which includes interferon-induced proteins that can bind to guanine nucleotides (GMP, GDP and GTP). The encoded protein is a GTPase which hydrolyzes GTP, predominantly to GDP. The protein may play a role as a marker of squamous cell carcinomas. [provided by RefSeq, Jul 2013] (NCBI Entrez Gene Database, 2634)
Link: http://www.ncbi.nlm.nih.gov/gene/2634
